negative regulation of caveolin-mediated endocytosis
Canis lupus familiaris, Gene Ontology annotations

Any process that stops, prevents or reduces the frequency, rate or extent of caveolin-mediated endocytosis.

Identifier: GO:2001287
Synonyms: negative regulation of caveolae-dependent endocytosis; negative regulation of caveolae-mediated endocytosis; negative regulation of caveolin-dependent endocytosis
Parent terms: is a negative regulation of endocytosis; is a regulation of caveolin-mediated endocytosis
Regulates: negatively regulates caveolin-mediated endocytosis
Aspect: biological process
Evidence codes: IBA biological aspect of ancestor; IEA electronic annotation; ISS sequence or structural similarity

Genes annotated directly (2):
- PROM2 (prominin 2): involved in, IEA
- UNC119 (unc-119 lipid binding chaperone): involved in, IBA; IEA; ISS
